Organism: Homo sapiens
Source: miEAA, NPInter mature

microRNAs (6):
hsa-miR-136-3p, hsa-miR-218-1-3p, hsa-miR-29a-5p, hsa-miR-29b-2-5p, hsa-miR-301a-3p, hsa-miR-668-3p

microRNA set: CTD-2116N17.1
